oromandibular dystonia
Homo sapiens, Rat Genome Database disease ontology annotations

A focal dystonia that is characterized by distortions of the mouth and tongue.

Identifier: DOID:0050843
Parent terms: is a focal dystonia
Evidence codes: IAGP association of genotype and phenotype

Genes annotated directly (4):
- ACTB (actin beta): IAGP from ClinVar PMID:12325076
- KANSL1 (KAT8 regulatory NSL complex subunit 1): IAGP from ClinVar PMID:25741868
- KCNQ2 (potassium voltage-gated channel subfamily Q member 2): IAGP from ClinVar PMID:28492532
- MT-ND4 (mitochondrially encoded NADH dehydrogenase 4): IAGP from ClinVar PMID:14581685
